# ZNF782 (zinc finger protein 782)

Organism: Homo sapiens
Source: ChEA3, Enrichr query co-occurrence library
Content: the 300 genes that most often appear with the factor in gene lists submitted for enrichment analysis

Co-occurring genes (298):
EGR1, NCOA3, LRIG1, CADPS2, BHLHE40, SMIM29, CHD6, LCOR, HOOK1, AURKB, DDIT4, PXDN, HNRNPU, CXCL10, HOOK2, ZNF91, PDPK1, MTUS1, TXNIP, SYNE2, KLHL24, ANKRD36, FAM13B, OSER1, COLEC11,
PIK3R1, PTCH1, CXCL8, ZNF280D, PNISR, DLEC1, PCDHB16, FGFR1, ARHGAP42, DUSP6, ZFP62, ZNF33A, ANKRD36B, CENPE, SERPINB8, FOS, SETBP1, DST, PIGU, SLC7A11, MALAT1, GPNMB, CHEK2, DMTF1, KIF27,
ATOSA, PBX1, CPA4, ADM, ZNF292, SENP7, NEDD4L, DDR2, AGTPBP1, CELSR1, CEP162, IFI44L, SYTL2, ATRX, VPS13A, ZNF493, FAT4, CCDC146, HYAL1, DPYSL2, TMTC2, ZBTB20, ZNF510, TGFBR3, CHD2,
MYO9A, SESN3, IFIT1, ZNF33B, PLPPR3, PRKCSH, ITPR1, PHIP, BPTF, GNPDA1, VCAN, GOLGB1, SGK3, HHAT, VSIG2, SSBP2, ZNF514, ZNF117, PCLO, ZFP14, ADD3, DUSP5, ZNF594, CTDSP2, NFIA,
ATM, REV3L, CEP290, HMGCS1, ZNF254, ZNF92, IFI6, RGS2, FOSB, PSD3, DDX60, CHD9, ARRDC3, CFAP44, ANKRD12, CYP1B1, ZNF780B, BAZ2B, NR4A2, PTBP2, TNS3, PLK2, NIPBL, ZNF608, ZNF680,
ZNF83, ASPM, TNFAIP3, CLU, MATN2, RESF1, MAP1B, MYSM1, POLR1G, CLASP2, LUC7L3, ZNF184, CREBRF, HECA, MAFB, SEMA3C, PAIP2B, POPDC1, SHPRH, LGALS12, NDRG1, ALDH1A1, ZNF10, CDKN1A, GADD45B,
CNTRL, VAV3, TTC14, MCM2, PTPN13, ARHGAP32, BRWD1, ZNF571, DNPEP, CDKN2AIP, RNPC3, CASP8AP2, AUTS2, KMT2C, UTRN, ARID5B, SMURF2, DOCK4, TMEM170B, ALG10B, FEM1C, ZNF546, ZNF507, NCOA2, FBN1,
CNTN1, ASPH, ZNF638, ARRDC4, HOOK3, ZFHX3, SORL1, SYNE1, MTERF2, MRPL36, TRIM52, ZNF81, IQGAP2, FLNB, TET2, PRKACB, TENT5C, NR4A3, GLCCI1, WNK1, TSC22D3, SECISBP2, H2AC6, NFKBIZ, FKBP5,
RFX3, ZNF224, PMEPA1, RABGAP1L, THBS1, PHC3, CACNA1A, MKI67, SIPA1L2, SESN1, AHSA2P, ZSWIM6, PIBF1, KIF21A, SCAF11, NEAT1, ZNF37A, PHF3, AKAP9, INSIG1, CCDC91, CLGN, PKM, TSPAN7, ZFC3H1,
FBXO32, ARHGAP12, MATR3, ZNF248, ZNF417, ZNF404, ZBTB40, CCNG2, FZD9, EFNB2, CLK4, ABCA5, CCDC66, THRB, RAB27B, ZNF189, ZNF367, ZNF675, ZNF567, DUSP10, MYBL1, KLF4, KMT2E, ANKRD26, MBTD1,
KIF11, MIS18BP1, EFNA2, TBC1D8, TNS1, STK17B, ZDBF2, GPCPD1, RALGDS, NBEA, LRRCC1, MELTF, CCNE2, PKN1, DUSP4, ZBTB16, SLTM, BCLAF1, PPP1R12A, MYLIP, MYCBP2, DDX17, SOS1, ZNF84, ZNF268,
PTP4A3, SEMA4D, CCN1, LRP8, ACACB, PCNX2, NKTR, CITED2, KIDINS220, ARID4A, ABCB1, IFIT3, ZNF606, VPS13B, CXCR4, CYP21A2, PCMTD1, JUN, ARGLU1, CCDC7, ZNF302, ZNF441, ZNF431
